adult adipose system
Drosophila melanogaster, FlyBase phenotype annotations (phenotypic class, or the anatomical structure affected)

Adipose system of the adult.

Identifier: FBbt:00003208
Parent terms: is a adipose system; part of adult
Child terms with annotated genes: adult fat body (32)

Genes whose perturbation gives this phenotype (1):
- mir-14 (mir-14 stem loop): mir-14<Δ1> PMID:12725740

Further genes annotated to more specific terms (32):
- Akh (Adipokinetic hormone)
- AkhR (Adipokinetic hormone receptor)
- bmm (brummer)
- BubR1 (Bub1-related kinase)
- CG3740 (uncharacterized protein)
- crc (cryptocephal)
- CYLD (Cylindromatosis)
- ds (dachsous)
- Gba1b (Glucocerebrosidase 1b)
- GLaz (Glial Lazarillo)
- HP1b (Heterochromatin Protein 1b)
- Hr96 (Hormone receptor-like in 96)
- ifc (infertile crescent)
- Lsd-1 (Lipid storage droplet-1)
- mama (maternal metaphase arrest)
- mfs(3)G (male female sterile G)
- mir-125 (mir-125 stem loop)
- Mtpalpha (Mitochondrial trifunctional protein alpha subunit)
- Mtpbeta (Mitochondrial trifunctional protein beta subunit)
- Nazo (nazo)
- Nepl15 (Neprilysin-like 15)
- path (pathetic)
- PGRP-LB (Peptidoglycan recognition protein LB)
- PGRP-LC (Peptidoglycan recognition protein LC)
- Rel (Relish)
- Seipin (seipin)
- SERCA (Sarco/endoplasmic reticulum Ca(2+)-ATPase)
- Sgp (Sgroppino)
- Sk2 (Sphingosine kinase 2)
- Targ (Tarag)
- THADA (THADA)
- Yp1 (Yolk protein 1)
